Organism: Schizosaccharomyces pombe
Source: PomBase single-locus phenotype annotations

Genes whose perturbation gives this phenotype (1):
- SPOM_SPAC977.17 (MIP superfamily protein): aqp1delta (deletion, cell growth assay) PMID:15031652

Further genes annotated to more specific terms (48):
- meu10 (GPI-anchored protein Meu10)
- agp3 (amino acid transporter)
- itr1 (myo-inositol transmembrane transporter Itr1)
- end4 (clathrin adaptor End4)
- lvs1 (beige protein 1)
- hpt1 (xanthine phosphoribosyltransferase)
- erg6 (sterol 24-C-methyltransferase Erg6)
- klp3 (kinesin-like protein Klp3)
- dsc4 (DSC E3 ubiquitin ligase complex subunit Dsc4)
- cfr1 (CHS5-like protein Cfr1)
- erg2 (C-8 sterol isomerase Erg2)
- dsc1 (ubiquitin-protein ligase E3)
- frp1 (Fe(3+)-chelate reductase Frp1)
- myo52 (myosin type V)
- erg5 (C-22 sterol desaturase Erg5)
- vps1 (dynamin family protein Vps1)
- dsc2 (Dsc E3 ligase complex subunit Dsc2)
- pzh1 (serine/threonine protein phosphatase Pzh1)
- bsu1 (vitatmin B6 import carrier Bsu1)
- knk1 (AAA family ATPase)
- hob1 (BAR adaptor protein Hob1)
- apm1 (AP-1 complex subunit mu)
- ppk32 (serine/threonine protein kinase Ppk32)
- ypt4 (GTPase Ypt4)
- dsc3 (protein dsc3)
- cpy1 (vacuolar carboxypeptidase Y)
- apt1 (adenine phosphoribosyltransferase)
- mug33 (protein mug33)
- cnx1 (calnexin Cnx1)
- pho1 (extracellular acid phosphatase Pho1)
- for3 (formin For3)
- SPOM_SPBC1709.03 (uncharacterized protein)
- myo51 (myosin type V)
- myo1 (myosin I myo1)
- sec8 (exocyst complex subunit Exo4)
- lig4 (DNA repair ligase Lig4)
- erg4 (C-24(28) sterol reductase Erg4)
- mei4 (DNA-binding forkhead transcription factor, meiotic Mei4)
- eng2 (endo-1,3(4)-beta-glucanase)
- meu13 (TBPIP family protein)
- rec11 (meiotic cohesin complex STAG protein Rec11)
- vps901 (guanine nucleotide exchange factor Vps901)
- vsl1 (SNARE protein Vam7)
- pmk1 (MAP kinase Pmk1)
- fsv1 (SNARE Stx8)
- tor1 (TORC2 serine/threonine protein kinase Tor1)
- rec12 (DNA topoisomerase type II (DSB-forming) Rec12/Spo11)
- cdc25 (protein tyrosine phosphatase Cdc25)

Phenotype: normal transport
A cellular process phenotype observed in the vegetative growth phase of the life cycle in which transport is normal (i.e. indistinguishable from wild type).
Identifier: FYPO:0001071
Synonyms: normal transport during vegetative growth
Parent terms: is a normal cellular process during vegetative growth; is a transport phenotype during vegetative growth
Child terms with annotated genes: normal endocytosis (20); normal vacuolar transport (8); normal arginine import (1); normal myo-inositol import (1); normal proton transport (2); normal adenine import (1); normal guanine import (1); normal ferrous iron import (1); normal leucine import (2); normal sodium import (1); normal horsetail movement (8); normal endosome to Golgi transport (1); normal lithium export (1); normal intracellular sterol transport (2)
